Organism: Homo sapiens
Source: MSigDB 2026.2.Hs, GO biological process

Members (89):
- ACVR1 (activin A receptor type 1)
- ADAMTS19 (ADAM metallopeptidase with thrombospondin type 1 motif 19)
- APLNR (apelin receptor)
- BMP10 (bone morphogenetic protein 10)
- BMP4 (bone morphogenetic protein 4)
- BMPR1A (bone morphogenetic protein receptor type 1A)
- BMPR2 (bone morphogenetic protein receptor type 2)
- CITED2 (Cbp/p300 interacting transactivator with ED-rich tail 2)
- CPE (carboxypeptidase E)
- DAND5 (DAN domain BMP antagonist family member 5)
- DLL4 (delta like canonical Notch ligand 4)
- DSP (desmoplakin)
- EDNRA (endothelin receptor type A)
- ENG (endoglin)
- FGFR2 (fibroblast growth factor receptor 2)
- FKBP1A (FKBP prolyl isomerase 1A)
- FOXF1 (forkhead box F1)
- FOXH1 (forkhead box H1)
- GATA3 (GATA binding protein 3)
- GATA4 (GATA binding protein 4)
- GJA5 (gap junction protein alpha 5)
- GSK3A (glycogen synthase kinase 3 alpha)
- HAND1 (heart and neural crest derivatives expressed 1)
- HAND2 (heart and neural crest derivatives expressed 2)
- HECTD1 (HECT domain E3 ubiquitin protein ligase 1)
- HES1 (hes family bHLH transcription factor 1)
- HEY1 (hes related family bHLH transcription factor with YRPW motif 1)
- HEY2 (hes related family bHLH transcription factor with YRPW motif 2)
- HEYL (hes related family bHLH transcription factor with YRPW motif like)
- ID2 (inhibitor of DNA binding 2)
- ISL1 (ISL LIM homeobox 1)
- JAG1 (jagged canonical Notch ligand 1)
- KCNK2 (potassium two pore domain channel subfamily K member 2)
- LRP2 (LDL receptor related protein 2)
- MATR3 (matrin 3)
- MDM4 (MDM4 regulator of p53)
- MED1 (mediator complex subunit 1)
- MEF2C (myocyte enhancer factor 2C)
- MESP1 (mesoderm posterior bHLH transcription factor 1)
- MIR1-1 (microRNA 1-1)
- MYBPC3 (myosin binding protein C3)
- MYH6 (myosin heavy chain 6)
- MYH7 (myosin heavy chain 7)
- MYL2 (myosin light chain 2)
- MYL3 (myosin light chain 3)
- NACA (nascent polypeptide associated complex subunit alpha)
- NKX2-5 (NK2 homeobox 5)
- NOG (noggin)
- NOS3 (nitric oxide synthase 3)
- NOTCH1 (notch receptor 1)
- NPY2R (neuropeptide Y receptor Y2)
- NPY5R (neuropeptide Y receptor Y5)
- NRG1 (neuregulin 1)
- PAX8 (paired box 8)
- PDE2A (phosphodiesterase 2A)
- PKP2 (plakophilin 2)
- POU4F1 (POU class 4 homeobox 1)
- PROX1 (prospero homeobox 1)
- RBPJ (recombination signal binding protein for immunoglobulin kappa J region)
- ROBO1 (roundabout guidance receptor 1)
- ROBO2 (roundabout guidance receptor 2)
- RYR2 (ryanodine receptor 2)
- SALL1 (spalt like transcription factor 1)
- SCN5A (sodium voltage-gated channel alpha subunit 5)
- SEMA3C (semaphorin 3C)
- SFRP2 (secreted frizzled related protein 2)
- SLIT2 (slit guidance ligand 2)
- SLIT3 (slit guidance ligand 3)
- SMAD4 (SMAD family member 4)
- SMAD7 (SMAD family member 7)
- SOX11 (SRY-box transcription factor 11)
- SOX4 (SRY-box transcription factor 4)
- STRA6 (signaling receptor and transporter of retinol STRA6)
- TBX20 (T-box transcription factor 20)
- TBX5 (T-box transcription factor 5)
- TGFB1 (transforming growth factor beta 1)
- TGFB2 (transforming growth factor beta 2)
- TGFBR1 (transforming growth factor beta receptor 1)
- TGFBR2 (transforming growth factor beta receptor 2)
- TGFBR3 (transforming growth factor beta receptor 3)
- TMEM65 (transmembrane protein 65)
- TNNC1 (troponin C1, slow skeletal and cardiac type)
- TNNI3 (troponin I3, cardiac type)
- TNNT2 (troponin T2, cardiac type)
- TPM1 (tropomyosin 1)
- WNT11 (Wnt family member 11)
- WNT5A (Wnt family member 5A)
- ZFPM1 (zinc finger protein, FOG family member 1)
- ZFPM2 (zinc finger protein, FOG family member 2)

Gene set: GOBP_CARDIAC_VENTRICLE_DEVELOPMENT
cardiac ventricle development
Exact source: GO:0003231
